Transcription factor: ZBTB41 (zinc finger and BTB domain containing 41)
Species: Homo sapiens
Database: ChEA3 tissue library, ovary
Content: genes co-expressed with the factor in samples of this tissue

Co-expressed genes (300):
SUCO, EDEM3, ALG10B, ZNF322, DPY19L4, ZNF800, ZNF148, KANSL1L, ZBTB44, OXR1, ZNF451, KLHL24, DDX6, ZNF680, SP3, TMEM106B, HIPK3, PLCG2, RICTOR, BIRC6, ZNF644, MFN1, DENND1B, PCMTD1, SNX13,
CD46, ZNF518A, ARL5A, MKLN1, PHIP, ZNF292, MOB1A, SERP1, VPS13C, ATM, AFTPH, XIAP, AHR, ANKIB1, PATJ, VCPIP1, MORC3, PHF20L1, FHIP2A, SENP7, ZMYM2, SLC30A6, MAN1A2, THADA, ZNF107,
ZBTB10, GTF2I, KRIT1, TMEM260, SPAST, TIA1, CARF, PREPL, LMBRD2, CUL5, PHC3, STAG2, RAB3GAP2, CREBRF, RO60, PPP4R2, FAM8A1, SACK1A, AKAP9, NRSN1, GOLM2, WASL, RIF1, SFT2D2, ZNF493,
COP1, SAMTOR, FBXL3, DENND4C, DMXL1, TBL1XR1, ZC3H11A, GABPA, RIMBP3C, HBP1, FBXL4, PPM1A, ZNF770, UHMK1, UBR2, ARHGAP5, HNRNPLL, ZDHHC20, CREB1, EXOC4, ZNF626, BMPR1A, MAGT1, ZNF33A, PIK3CA,
LRBA, ZNF254, DCUN1D1, PLLP, GLRX5, OMA1, ADD3, KCTD12, PPEF2, TP53INP1, SLC5A3, SF3B1, REST, ZNF623, STEAP2, NCKAP1, CAND1, PPP1R9A, XPO1, PNRC1, PEX1, MON2, SCAI, SOS2, FOXN2,
MRPL42, SLC33A1, LPP, DNAJC10, LTN1, ZMYM4, FNIP1, ATL2, BMPR2, ZNF252P, PTPN4, AGL, RBM12B, PIK3C2A, PAPOLG, ZNF678, FRS2, B3GNT2, ZNF117, PPIP5K2, LMBR1, ARPC5, PUM2, SKIL, AVL9,
PLXDC2, IRF2BP2, ENPP4, SH3YL1, MBOAT1, TRMT1L, SETX, PRKCI, RALGAPA1, SCAMP1, CHL1, SLC35A5, PEX13, TMEM165, LIN7C, SESN3, APPL1, HEATR1, AZIN1, TMEM67, ZNF354B, ARFGEF1, ATF6, SLC25A40, ZNRF2,
TMEM87B, CTNNB1, FEM1B, ZNF91, PCNP, ARID2, EPC1, NRIP1, UBN2, NPAT, FGD4, ZFYVE16, ATF7IP, YIPF4, NDUFS1, ZNF737, THUMPD1, DNAJB14, TRAPPC8, ATP6V1A, PDS5A, SPG11, CLOCK, ARHGAP12, CEP97,
MAP9, PUS7L, ZHX1, FBXL5, RLF, PJA2, POT1, VPS50, CFAP97, EEA1, HEATR5A, KIDINS220, MAP3K1, SCYL2, SOCS5, ZNF681, FBXO21, YTHDF3, CRYBG3, LIFR, SMAD2, DOP1A, CPNE3, BLTP1, CAPN7,
TMED10, MOSPD2, SLC35A3, ZNF253, ZYG11B, PPP4R3B, ARL5B, EIF2AK2, PCMTD2, BNIP3P40, ZMYM6, ARMC10, PCGF5, FCHO2, BRWD1, ZMYM1, RBM27, ATP2B1, PBRM1, EXOC1, AKAP11, ZBTB33, ZNF543, AC093826.1, NHLRC2,
ENDOD1, SCAF11, ZNF708, ZFR, SLC30A9, UBE3A, ATP2B4, FAM20B, CEP70, PPP1CB, CNOT6L, NDUFB1, PPP3CB, BLOC1S6, TRUB1, MAP4K3, HACD4, CENPC, FPGT, DIPK2A, PGAP1, PPP2R5A, GDAP2, ACAP2, MTPN,
SPRED1, PURB, MINDY2, NAALADL2, RAB11FIP2, SLC30A7, SAMD13, ZNF138, TMEM248, TRIP12, FRYL, KATNBL1, RIMBP3, AC003989.3, TTC3, ELF2, ZNF268, CTDSPL2, GATAD1, LCA5, DDX60, TXNDC16, TNFSF10, AFF4, ITCH
